AL022344.4
Homo sapiens, miEAA, NPInter mature

microRNAs (3):
hsa-miR-125a-3p, hsa-miR-125b-5p, hsa-miR-4319
